Prominent scalp veins
Homo sapiens, Human Phenotype Ontology gene annotations

Identifier: HP:0001043
Parent terms: is a Prominent superficial veins; is a Abnormal scalp morphology; is a Abnormal head blood vessel morphology

Genes with this phenotype in their diseases (3):
- ANTXR1 (ANTXR cell adhesion molecule 1): GAPO syndrome (OMIM:230740)
- POLR3A (RNA polymerase III subunit A): Wiedemann-Rautenstrauch syndrome (OMIM:264090, 10/10); Wiedemann-Rautenstrauch syndrome (ORPHA:3455, very frequent)
- PTDSS1 (phosphatidylserine synthase 1): Lenz-Majewski hyperostotic dwarfism (OMIM:151050)
